HMBOX1 (homeobox containing 1)
Homo sapiens, ChEA3 tissue library, breast

Content: genes co-expressed with the factor in samples of this tissue

Co-expressed genes (300):
RP4-635A23.4, RP11-550A9.1, GRAMD4P5, CST9LP1, AHCYP3, RP11-136I14.3, RBM22P13, UBE2Q2P16, RP11-32B5.5, GJA6P, RPL21P116, AC110299.5, RP11-319C21.1, RP11-810O3.2, RP11-241K18.2, CDY1, SNRPCP1, CAV2, IGHV1-14, CTD-2017C7.3, AC092651.1, RPL12P34, RP1-37E16.12, UBE2Q2P1, ZNF33CP,
RP1-153P14.3, RP11-346E8.1, AC013470.6, RP11-192M23.1, EEPD1, RP11-256K7.1, UBQLN4P2, GNL3, RP11-214J9.1, RP6-43L17.1, GIMD1, REC8, GAPDHP75, TIPE1, TEX11, GDAP1L1, AC098828.3, MRPL49P1, WASHC2FP, BTN3A1, AL031664.1, KRTAP24-1, RP11-144G6.13, HMGB1P20, RP11-713H12.1,
CYP4F25P, CTD-2290C23.1, SLC8B1, COX7A2P2, TSACC, RSU1P2, SHCBP1L, TFAMP2, GABRB2, AC125232.1, ZNF652P1, RPL34P34, ZKSCAN5, AC007238.1, OR4E1, PROX2, ZNF540, VPS28, PLEKHM3, RP11-328C8.2, RPL21P13, SHISAL2B, RPL7AP58, LINC00933, AC004938.5,
USP47, IL2RA, RP11-771F20.1, RP11-144L1.8, RPL23AP19, RPL7AP11, PDZD9, PABPC1P5, RPL31P28, ZNF649, RP11-90O23.1, RPL7AP4, SERPINE3, RP11-166B14.1, C1orf141, ZNF680P1, MRGPRX1, RP11-242C24.2, AC006499.2, NDUFAF1, GAPDHP28, RP11-696L21.2, CLUHP11, CTD-2542C24.2, DPRXP1,
FSCN1P1, SEPTIN7P7, RPS2P44, RPL3P10, ZNF273, RFTN1P1, CTD-3018O17.6, AC019129.1, RPL9P3, MRPS31P5, RP3-453I5.2, TENT5C, RPL3P13, TWF2, ICAM3, HSP90AA2P, CSRNP1, RP11-428L21.2, EEF1B2P1, RP11-475E11.2, UCP3, DRC5, RP11-959F10.5, RPL7AP30, TMPRSS7,
IGLL3P, LYN, RPL3P8, GRID1, RPL36AP51, KRT32, ZCCHC2, ZNF678, RP11-346D6.4, FCRL3, IMPG2, POC1B, SUMO2P20, TSSK3, DNAJB7, AC007679.1, PLA2G7, TBX6, RP11-115L11.1, IDSP1, TFEB, SEPTIN7P6, CTD-2158P22.1, RPL3P3, FGFR1OP2P1,
AMYP1, RPL7AP26, FAM227A, RP11-77K12.7, HSPD1P2, BATF, RPL7AP71, TMEM150B, ZNF781, GS1-393G12.13, DSG4, PABPC1P3, RPL7AP14, TEFM, ODAD4, CTA-215D11.4, RPL3P12, RMND5A, NARS1, TLR3, RPL9P18, RP11-392P7.1, GLYCTK, RP13-15M17.1, RPL9P32,
PABPC1P7, ZNF728, RP11-45H22.1, SLFN5, RP1L1, RPL29P25, FBXL6, KIF19, RPS2P35, CPO, ZNF782, CYP3A43, PNPLA6, HSP90AA4P, AC004129.9, C4orf33, DUTP2, SYDE2, GAPDHP32, NOL12, NDUFB4P11, ZFAND2B, EEF1A1P13, PEBP1P2, FAM229A,
ACTR3BP2, RPL9P30, CCDC160, TSC22D2, TBCK, RPL9P28, RP3-347M6.1, CYTH1, DBF4B, KB-67B5.12, PABPC1P4, RP11-16L9.1, IL11RA, RPS6P25, SNRNP48, RPS2P24, AP000343.1, GUSBP5, PABPC1P2, EEF1B2P3, INTS11, ANAPC1, PKIG, CTD-2213F21.1, RPL17P33,
GAPDHP70, TNIP3, PABPC3, WBP2NL, RORA, GPR21, AC016734.2, RSPO1, FAM193A, RP11-288H12.3, GCFC2, RAET1K, RP11-10F11.2, OSBPL3, TMEM220, KRR1, FDPSP7, RP11-229M1.2, MED6, IWS1, RP3-405J10.2, ZNF717, CLECL1, MPHOSPH10, SRL,
NXNL1, RP11-280O24.3, C12orf60, RP3-486D24.1, WNT9B, BLOC1S4, HNRNPH1P1, GIMAP5, TFCP2, NLRC3, AC073900.4, TCEANC, CTC-329H14.1, TRPM1, RP11-561N12.2, AC004158.1, HNRNPLP2, GAPDHP20, MTPAP, KLF2P2, STARD6, RP1-182O16.2, NPM1P51, GMEB1, ZDHHC11B,
RPL7AP31, LRRC10, AC073264.10, AC006014.7, GAPDHP25, GPX6, RPL3P6, ZNF730, RPL10AP1, IGHVII-23-1, RP5-1056L3.3, RP11-529F4.1, CABP4, CDR2, TUBB2BP1, GAPDHP67, RP11-347C12.1, TNFRSF1B, ZMYM5, ILKAP, PPP1R36, AC093698.1, MRLN, RP11-24H1.1, GAPDHP64
